Organism: Arabidopsis thaliana
Source: AGRIS AtRegNet

DAP-seq targets, PMID 27203113 (537):
PTP1, AT3G25700, AT3G59068, AT4G36988, AT5G33230, UMAMIT11, AT4G29640, AFH14, JAZ6, AT2G11005, AT5G55580, MYB3R-4, AT1G13380, ACBP2, PLSP1, AT5G19090, AT2G15580, AT1G35780, AT3G09060, AT1G20290, AT1G78910, AT1G16510, AT1G67570, ROH1, CCS,
AAT, AKINBETA1, CBF2, AT3G33058, AT5G65620, AT5G16860, AT2G02061, AT5G03660, CSDP1, PYL13, TCP11, SKOR, AT4G16790, AT2G07981, PHT4;3, AT1G53620, AT3G62710, AT2G32415, AT4G38640, COL5, AT1G18680, PCFS4, AT4G24970, NST-K1, AT3G48980,
GRP7, AT4G31890, HOS3-1, LYK5, AT1G75000, CP33, AT5G67170, AT1G65070, OPS, MED22B, MC2, AT2G18820, GH9B8, AT1G63550, NTRB, AT1G02370, AT3G25030, IPT5, GIK, AT1G16310, CSLE1, AT2G25800, AT1G01980, ATB' ALPHA, BRXL4,
AT5G19370, AT4G02820, AT5G66810, AT1G56500, AT1G02810, AT3G01750, AT3G51290, DIN10, AT5G35660, AT1G48610, ATCHX8, AT5G67220, AT5G24430, RUS1, PERK13, AT1G78620, AT3G05570, AT3G43660, AT5G62720, AT3G49370, AT1G66820, HMA5, AT3G21215, SDH2-2, AT1G65760,
UDG4, FBH4, AT1G01990, AT3G43520, PAD4, LBD11, AT1G04360, AT5G55060, AT3G06750, EMB1135, AT1G67035, AT4G32030, AT3G41761, AT3G04140, AT2G34540, NUP1, MKS1, mtLPD2, AT5G49840, IMS1, AT3G26700, CIPK4, AT3G45740, AT5G22850, RSZ22,
AT5G58520, AT4G38760, AT5G50360, AT1G34315, AT4G26480, PME3, SESA3, AT2G25760, EDS16, AT2G22590, SDH2-1, AT2G20050, AT5G59170, PIF4, AT3G01705, AT4G25170, AT1G64180, AT1G10990, AT4G30370, AT1G04445, AT1G05270, WRKY7, AT3G24480, AT2G19572, PIN4,
LSH1, AT4G12450, ELF7, RAPTOR1, MGT4, TAPX, WRKY28, AT3G08640, ACD1, TCP4, OFP7, AT3G55840, CRF1, RBP47C, AT1G05135, AT5G17070, BZIP60, AT3G18950, APL, IBR10, AT1G79245, ABCB29, SK20, AT4G02370, JMJD5,
RBP45B, AT5G60800, CKX7, AT5G67020, AT1G62422, PERK9, AT3G23940, MAMI, AT3G07120, AT5G09560, CSLC12, ARP6, AMT2, TCP14, AT3G33575, STP12, AT3G28720, AT2G47310, AT5G67000, PDE331, AT1G80130, AT2G40400, AT3G57830, LFR, AHL1,
APRR2, EMB2820, AT4G24977, PAB8, AT1G48750, EMB2219, AT4G24610, AT5G64230, AT3G01630, HB6, CCR1, AT5G64420, AT1G27930, OFP12, ADT5, TOM22-V, AT2G33847, AT4G27240, AT4G34265, Mik, AT3G29300, ERF8, AT4G13270, ERF-1, PMAT2,
AT1G12030, AT2G32600, PRMT10, AT4G02100, AT5G14690, UGT89B1, AGO3, EDA9, AT3G15640, CIPK22, ICK3, AT1G49750, GATL7, STY8, AT1G33110, ATRER1C1, AT2G01023, AT4G36750, AT2G28600, AGP23, AT2G31240, NAM, AT3G60200, AT1G21140, AT5G34829,
AUG7, BSK1, AT1G63980, AT3G44326, AT3G50140, IGMT1, AT5G24580, XXT3, ABI5, AT5G66560, ENODL19, AT3G60410, AT1G22540, TLP-3, REF6, AT3G13175, AT2G27260, ENODL17, AT3G06130, AT1G51370, AT3G09000, AT3G18145, LIL3:1, AT4G12050, AT3G08960,
PSAH-1, PAA1, AT1G34200, AT1G26100, XK-2, BEN1, AT1G65710, NPR1, AT4G04925, AT1G67865, AT2G28450, AT1G44224, AT2G40760, MCM4, AT1G13820, AT5G13760, AT2G42760, NDT1, AT3G53840, HB5, AT1G54215, AT2G47960, pPLAIIIbeta, FOLT1, B73,
AT2G20350, AT5G66770, AT3G02740, AT2G27310, AT3G16280, EXO70D3, RHA3B, AT2G26882, AT5G19900, AT3G03680, AT3G52760, HON5, TOC159, AT2G46490, AT1G14780, AT2G28810, AT2G40765, AT5G43020, NAC075, AT2G15420, AT5G16740, AT1G51580, CKX4, CIPK18, ATRPAC42,
AT2G13440, AT2G48030, AT4G06700, AT2G08986, HKL1, AT5G26622, CINV1, GRP23, AT2G34970, AT4G29240, eIFiso4G2, MS5, AT1G15830, AT3G52605, CLE17, FH4, AT2G01480, AT5G09976, AT3G55430, GH9B13, Phox4, PXY, AT3G44950, SPL8, AT5G11550,
AT5G50000, SPPL5, SHW1, AT3G41768, AT4G21437, EXPA5, AT3G06780, TCP3, FAC1, ATH9, CYCD5;1, ALIS1, RHA3A, DEAR3, AT5G04760, BTS, AT1G71170, MEE9, TRM10, AT1G65230, BGAL10, AT4G16215, AT3G18360, AT1G04930, AT1G33250,
AT2G04190, LSP1, RBP47C', AT5G14730, NRT1.1, AT5G42250, AT1G71370, AT1G77855, DI21, OTP43, AT5G62650, PTAC17, AT3G41979, CAO, IMD1, AT1G64380, AT3G13780, AT3G58140, AT2G36220, AT5G47550, AT5G64320, CNGC18, AT1G11930, AT1G05020, AT1G67860,
AT1G18280, RCF3, RPA32B, AT4G11870, KNAT3, SRP3, emb1796, AT3G08630, EDL3, HEC1, AT3G33055, HAT9, AT3G09180, AT1G79420, BAG1, AT2G04150, BGAL8, AT5G53440, AK-LYS1, AT3G33103, AT2G05580, GRP2, AT1G26090, GPT1, AT1G61260,
E2F3, AT1G11540, AT3G55690, ASG3, AT3G03550, MIR776, NTRA, AT3G07910, GSL1, GEM, LACS6, AT2G27580, PAB3, CLH1, AT5G25800, AT1G70620, GP ALPHA 1, PSAD-2, NTRC, AT3G44140, SP1L4, AT3G03000, AT3G05937, RAP2.9, AT4G06702,
AT3G57210, AT4G16750, AT1G75550, AT2G25130, ERF38, AT2G18210, AT2G35920, AT4G06708, AT4G33970, SIR, AT5G25940, AT1G07280, AT1G79630, NIP6;1, AT4G25585, AT1G16870, AT3G50790, AT4G27350, AT2G31920, AT3G09570, ABCG40, PR5, AT5G39785, AGO2, OFP1,
LARP1c, WAVH2, ARR3, AT4G31010, AT1G19620, AT5G35170, AT3G07565, CIL, AT1G77200, AT3G14067, ATL5, AT1G49900, AT5G38300, AT1G76270, AT5G58900, BBX18, AT3G42660, AT4G01410, AT3G44150, AT5G37445, AT1G79915, AT1G53785, AT3G28330, AT4G34310, U11/U12-31K,
TINY2, GLT1, AT1G56190, AT3G14480, RSW10, AT5G27690, AT4G17790, AT5G01790, TRM25, AT1G40104, AT4G06477, FHY1, AT1G53610, AT3G46280, AT1G23390, CLT3, AT2G01010, AT5G55610, AT2G30560, AT-HSFB2B, AT5G19050, AT4G13720, HVA22K, AT1G37933, FRB1,
BOP2, PIL5, HSF4, AT2G43800, AT3G17950, MTO1, AT1G52087, CSLD4, AT5G26960, EIF2, ERF4, AT5G64430

Transcription factor: AT4G18450
